Organism: Canis lupus familiaris
Source: Gene Ontology annotations
Aspect: biological process
Evidence codes: IEA electronic annotation

Genes annotated directly: involved in, IEA (12):
ANXA4, APOA1, BIRC7, CARD8, CCDC3, F2RL1, GAS6, GPS2, HSF4, NR1H4, TAX1BP1, TRAIP

GO term: negative regulation of tumor necrosis factor-mediated signaling pathway
Any process that decreases the rate or extent of the tumor necrosis factor-mediated signaling pathway. The tumor necrosis factor-mediated signaling pathway is the series of molecular signals generated as a consequence of tumor necrosis factor binding to a cell surface receptor.
Identifier: GO:0010804
Synonyms: negative regulation of TNF signaling; negative regulation of TNF-mediated signaling pathway; negative regulation of tumor necrosis factor-mediated signalling pathway
Parent terms: is a negative regulation of cytokine-mediated signaling pathway; is a regulation of tumor necrosis factor-mediated signaling pathway
Regulates: negatively regulates tumor necrosis factor-mediated signaling pathway
